Organism: Homo sapiens
Source: miEAA, NPInter mature

microRNAs (1):
hsa-miR-143-3p

microRNA set: RP11-87E22.1
